estradiol
Homo sapiens, DSigDB

Evidence: approved drug, ChEMBL activity

Targets (14):
- CYP1A2 (cytochrome P450 family 1 subfamily A member 2)
- CYP2C19 (cytochrome P450 family 2 subfamily C member 19)
- CYP2C9 (cytochrome P450 family 2 subfamily C member 9)
- CYP2D6 (cytochrome P450 family 2 subfamily D member 6 (gene/pseudogene))
- CYP3A4 (cytochrome P450 family 3 subfamily A member 4)
- EHMT2 (euchromatic histone lysine methyltransferase 2): Potency 19952.6 nM
- ESR1 (estrogen receptor 1)
- ESR2 (estrogen receptor 2)
- ESRRA (estrogen related receptor alpha)
- GPER1 (G protein-coupled estrogen receptor 1)
- NR3C1 (nuclear receptor subfamily 3 group C member 1): Potency 7079.5 nM; Potency 15848.9 nM
- PPARG (peroxisome proliferator activated receptor gamma): Potency 39810.7 nM
- RECQL (RecQ like helicase): Potency 31622.8 nM
- RORC (RAR related orphan receptor C): Potency 33491.5 nM
